PMC8477010-Table 2.XLSX-Overlapping genes-Supplementary Table 2 Lists Of Up- And Downregulated DEGs In Veh-K W Mem-K W KO-M V WT-M V Transcripts
Homo sapiens, Enrichr library Rummagene signatures

Study: PMC8477010
Set type: gene sets mined from supplementary tables of open-access papers
Resource: https://rummagene.com/

Labelled up (174):
KCNJ10, IGFBP6, PLOD1, ALDH6A1, ITGA10, THRA, PHKA2, PLA2G4E, ACSBG1, OLIG1, LMAN2L, FKBP4, SETD7, TOMM40L, ETNPPL, PLP1, PAQR7, LRRCC1, RGS16, BGN, ANKRD16, SCN3A, SCD, IPO9, GADD45A,
DMTN, MYOC, MAPK11, HNRNPCL1, ZNF483, ROBO3, CACNA1B, BCAS1, GIPR, NRGN, HAPLN4, NEFM, CCND1, WDR6, PEX6, SPARC, CLIC4, ZNF436, MAP6D1, ANXA6, ITGB4, MLEC, SREBF1, ZNF316, KLHL7,
CNOT1, TOX3, TAF9, S1PR5, UGT8, GSN, LYNX1-SLURP2, CFP, STMN1, LYNX1, ATOSA, TJAP1, VMP1, PEG3, C4B_2, PCP4, ADAM8, XBP1, QDPR, C4B, CA11, HNRNPCL2, BCAP31, REV3L, IGSF1,
SHANK2, CNP, TMEM278, CIRBP, CCL27, GLTP, NSDHL, RBM3, COL4A2, RSPH10B, HNRNPC, RBM28, SLC2A4, METTL16, DESI1, EML2, IER5, GJC2, KLHL40, RNF170, WNT10B, IGFBP2, KRT80, IGSF9B, STAC2,
SMYD3, SERPINH1, DEAF1, UBR3, NT5C3B, DOK3, CARF, BBLN, AKT2, CFAP46, HNRNPCL4, MAG, UVSSA, PTN, HEXA, PDIA6, TP53INP2, RASGRP3, GAMT, CCDC184, MYL4, HIRA, PKIA, PLXNB3, PCM1,
RSPH10B2, ARHGEF28, AQP4, WFIKKN2, RMND1, JOSD2, NEFH, TBC1D19, CCK, SUN1, ALDH1A1, UFM1, HS3ST2, RGS5, FMNL1, SOD3, INF2, ACAA1, HEATR1, HSPG2, KMT2E, CNTN2, MTF2, RAB7B, MICAL2,
C4A, EFNB2, MOBP, HRK, SERINC2, RGCC, FLNB, PADI2, ZNF365, CRYAB, HTR2C, EPHB1, COL26A1, MYH7, RANBP17, GJB1, RASGRF1, PLA2G7, ABHD12B, CMTM5, LAMP5, SEMA7A, EEF2K, YLPM1
